inositol-polyphosphate 5-phosphatase activity
Xenopus laevis, Gene Ontology annotations

Catalysis of the reactions: D-myo-inositol 1,4,5-trisphosphate + H2O = myo-inositol 1,4-bisphosphate + phosphate, and 1D-myo-inositol 1,3,4,5-tetrakisphosphate + H2O = 1D-myo-inositol 1,3,4-trisphosphate + phosphate.

Identifier: GO:0004445
Parent terms: is a inositol trisphosphate phosphatase activity
Child terms with annotated genes: inositol-1,3,4,5-tetrakisphosphate 5-phosphatase activity (1)
Aspect: molecular function
Evidence codes: IEA electronic annotation

Genes annotated directly: enables, IEA (7):
inpp5a.S ocrl.L inpp5j.L inpp5d.L inpp5a.2.L ocrl.S inpp5a.L
